MEF2D (myocyte enhancer factor 2D)
Homo sapiens, RegNetwork

Targets (18):
ATF3, ATM, CABIN1, CASP7, CD14, EP300, HDAC4, HDAC5, HDAC7, JUN, MAPK7, MEF2A, MEF2C, MEF2D, NFATC2, SOST, SP1, YWHAQ
